X-linked myopathy with excessive autophagy
Rattus norvegicus, Rat Genome Database disease ontology annotations

A myopathy that is characterized by childhood onset of progressive muscle weakness and atrophy primarily affecting the proximal muscles in males between 5 and 10 years old, has material basis in mutation in the VMA21 gene on chromosome Xq28.

Identifier: DOID:0050760
Synonyms: MEAX; XMEA
Parent terms: is a X-linked recessive disease; is a myopathy
Evidence codes: ISO sequence orthology

Genes annotated directly (1):
- Vma21 (vacuolar ATPase assembly factor VMA21): ISO from CTD; ISO from OMIM; ISO from ClinVar PMID:17576681
